Mkp, Blood
Homo sapiens, singleCellBase

Papers: Somatic mutations and cell identity linked by Genotyping of Transcriptomes
Tissue: Blood

Markers, PMID 31270458 (3):
- DAD1 (defender against cell death 1)
- PLEK (pleckstrin)
- PDLIM1 (PDZ and LIM domain 1)
